congenital disorder of glycosylation type IIb
Drosophila melanogaster, Alliance of Genome Resources disease annotations

A congenital disorder of glycosylation type II that has material basis in an autosomal recessive mutation of the MOGS gene on chromosome 2p13.1.

Identifier: DOID:0070254
Synonyms: CDG2B; CDG IIB; CDGIIB; congenital disorder of glycosylation type 2B; glucosidase I deficiency; MOGS-CONGENITAL DISORDER OF GLYCOSYLATION
Parent terms: is a congenital disorder of glycosylation type II; is a autosomal recessive disease
Evidence codes: IEA electronic annotation

Associated genes (1):
- GCS1 (Glucosidase 1): implicated via orthology, IEA based on CWH41 (Sce), MOGS (Hsa)
